Disease: Paralytic Ectropion
Species: Homo sapiens
Database: Rat Genome Database disease ontology annotations
Description: Eversion of the EYELID caused by paralysis of the FACIAL NERVE or palsy from loss of MUSCLE TONUS of the orbicularis oculi.
Identifier: DOID:9006329
Parent terms: is a ectropion; is a facial nerve disease
Evidence codes: IAGP association of genotype and phenotype

Genes annotated directly (1):
- PMPCA (peptidase, mitochondrial processing subunit alpha): IAGP from ClinVar PMID:25741868
